Ran protein signal transduction
Candida dubliniensis CD36, Gene Ontology annotations

An intracellular signaling cassette in which a small monomeric GTPase of the Ran subfamily relays a signal.

Identifier: GO:0031291
Parent terms: is a small GTPase-mediated signal transduction
Aspect: biological process
Evidence codes: IEA electronic annotation

Genes annotated directly (1):
- CD36_72430 (Ran guanyl-nucleotide exchange factor): acts upstream of or within, IEA
